# phosphate ion uniporter activity

Organism: Homo sapiens
Source: Gene Ontology annotations
Aspect: molecular function
Evidence codes: IDA direct assay; IEA electronic annotation; ISS sequence or structural similarity

Catalysis of the active transport of a phosphate ion across a membrane by a mechanism involving conformational change, where energy for active transport is derived from membrane potential if the solute is charged.

Genes annotated directly (2):
- SLC17A7 (solute carrier family 17 member 7): enables, ISS; IEA
- UCP2 (uncoupling protein 2): enables, IDA PMID:24395786

Identifier: GO:0140787
Parent terms: is a phosphate transmembrane transporter activity; is a membrane potential driven uniporter activity
